Organism: Xenopus laevis
Source: Alliance of Genome Resources disease annotations
Evidence codes: IEA electronic annotation

Associated genes (2):
- wnt4.L (Wnt family member 4 L homeolog): implicated via orthology, IEA based on WNT4 (Hsa)
- wnt4.S (Wnt family member 4 S homeolog): implicated via orthology, IEA based on WNT4 (Hsa)

Disease: Mullerian aplasia and hyperandrogenism
A disorder of sexual development characterized by primary amenorrhea, an underdeveloped or absent uterus, and clinical hyperandrogenism that has material basis in heterozygous mutation in the WNT4 gene on chromosome 1p36.12.
Identifier: DOID:0111526
Synonyms: Mullerian duct failure and hyperandrogenism; WNT4 deficiency
Parent terms: is a autosomal dominant disease; is a hyperandrogenism; is a disorder of sexual development
